Organism: Homo sapiens
Source: miEAA, GO Annotations indirect mature

microRNAs (313):
hsa-miR-375-3p, hsa-miR-5582-3p, hsa-miR-6764-3p, hsa-miR-93-5p, hsa-miR-629-3p, hsa-miR-512-5p, hsa-miR-548am-3p, hsa-miR-6799-5p, hsa-miR-1298-5p, hsa-miR-4713-5p, hsa-miR-3183, hsa-miR-4457, hsa-miR-6086, hsa-miR-4723-3p, hsa-miR-4789-3p, hsa-miR-149-3p, hsa-miR-1260a, hsa-miR-374a-5p, hsa-miR-154-5p, hsa-miR-4421, hsa-miR-6780b-5p, hsa-miR-211-5p, hsa-miR-326, hsa-miR-7152-5p, hsa-miR-6881-3p,
hsa-miR-507, hsa-miR-124-3p, hsa-miR-548ac, hsa-miR-6511a-5p, hsa-miR-586, hsa-miR-519b-3p, hsa-miR-4731-5p, hsa-miR-665, hsa-miR-1304-5p, hsa-miR-301b-3p, hsa-miR-548z, hsa-miR-6133, hsa-miR-4524b-3p, hsa-miR-377-5p, hsa-miR-3658, hsa-miR-6884-5p, hsa-miR-150-5p, hsa-miR-4537, hsa-miR-1915-3p, hsa-miR-4751, hsa-miR-19b-3p, hsa-miR-548ah-3p, hsa-miR-4756-5p, hsa-miR-6890-3p, hsa-miR-558,
hsa-miR-3929, hsa-miR-1321, hsa-miR-374b-5p, hsa-miR-3160-3p, hsa-miR-7160-5p, hsa-miR-6507-5p, hsa-miR-185-3p, hsa-miR-5787, hsa-miR-4433a-3p, hsa-miR-6840-3p, hsa-miR-557, hsa-miR-6516-5p, hsa-miR-4478, hsa-miR-618, hsa-miR-4747-5p, hsa-miR-1-3p, hsa-miR-30a-5p, hsa-miR-6797-5p, hsa-miR-6130, hsa-miR-374b-3p, hsa-miR-92a-2-5p, hsa-miR-3921, hsa-miR-144-3p, hsa-miR-519a-3p, hsa-miR-93-3p,
hsa-miR-1206, hsa-miR-5011-5p, hsa-miR-548j-3p, hsa-miR-340-3p, hsa-miR-3664-3p, hsa-miR-1290, hsa-miR-513b-5p, hsa-miR-6506-5p, hsa-miR-580-3p, hsa-miR-4684-5p, hsa-miR-3689a-3p, hsa-miR-330-5p, hsa-miR-6867-3p, hsa-miR-23a-3p, hsa-miR-128-3p, hsa-miR-6499-3p, hsa-miR-6817-3p, hsa-miR-6741-3p, hsa-miR-6875-3p, hsa-miR-6715a-3p, hsa-miR-5692c, hsa-miR-580-5p, hsa-miR-450b-5p, hsa-miR-369-3p, hsa-miR-578,
hsa-miR-410-3p, hsa-miR-4711-5p, hsa-miR-6885-3p, hsa-miR-6855-5p, hsa-miR-4768-3p, hsa-miR-125b-2-3p, hsa-miR-212-3p, hsa-miR-186-5p, hsa-miR-527, hsa-miR-4287, hsa-miR-4714-5p, hsa-miR-4779, hsa-miR-3121-5p, hsa-miR-30d-5p, hsa-miR-200c-3p, hsa-miR-448, hsa-miR-2116-3p, hsa-miR-1281, hsa-miR-20b-5p, hsa-miR-3667-3p, hsa-miR-4469, hsa-miR-1224-3p, hsa-miR-3915, hsa-miR-301a-3p, hsa-miR-33a-5p,
hsa-miR-4295, hsa-miR-6769b-3p, hsa-miR-3937, hsa-miR-5004-5p, hsa-miR-192-5p, hsa-miR-106b-5p, hsa-miR-1304-3p, hsa-miR-623, hsa-miR-5690, hsa-miR-1827, hsa-miR-548bb-3p, hsa-miR-16-5p, hsa-miR-33b-5p, hsa-miR-4689, hsa-miR-6892-3p, hsa-miR-6832-3p, hsa-miR-1249-5p, hsa-miR-3184-3p, hsa-miR-431-5p, hsa-miR-3680-3p, hsa-miR-548aj-3p, hsa-miR-4728-5p, hsa-miR-6127, hsa-miR-3689b-3p, hsa-miR-7151-3p,
hsa-miR-539-5p, hsa-miR-4505, hsa-miR-6740-3p, hsa-miR-548az-5p, hsa-miR-20a-5p, hsa-miR-6894-5p, hsa-miR-6807-5p, hsa-miR-4638-5p, hsa-miR-130b-3p, hsa-miR-6500-3p, hsa-miR-6748-3p, hsa-miR-7154-3p, hsa-miR-4755-5p, hsa-miR-655-5p, hsa-miR-96-3p, hsa-miR-532-3p, hsa-miR-6883-5p, hsa-miR-100-5p, hsa-miR-548aq-3p, hsa-miR-2276-3p, hsa-miR-340-5p, hsa-miR-6785-5p, hsa-miR-4489, hsa-miR-4659b-3p, hsa-miR-485-5p,
hsa-miR-6129, hsa-miR-4492, hsa-miR-3163, hsa-miR-4450, hsa-miR-6729-3p, hsa-miR-942-5p, hsa-miR-155-5p, hsa-miR-4477a, hsa-miR-4739, hsa-miR-6858-5p, hsa-miR-329-5p, hsa-miR-6764-5p, hsa-miR-4252, hsa-miR-4703-5p, hsa-miR-335-5p, hsa-miR-2467-3p, hsa-miR-4659a-3p, hsa-miR-548x-3p, hsa-miR-519d-3p, hsa-miR-8084, hsa-miR-4653-5p, hsa-miR-30b-3p, hsa-miR-1260b, hsa-miR-548h-3p, hsa-miR-132-3p,
hsa-miR-6824-3p, hsa-miR-26a-1-3p, hsa-miR-4485-5p, hsa-miR-519c-3p, hsa-miR-4710, hsa-miR-1910-3p, hsa-miR-144-5p, hsa-miR-6134, hsa-miR-4682, hsa-miR-454-3p, hsa-miR-3151-5p, hsa-miR-130a-3p, hsa-miR-17-5p, hsa-miR-455-3p, hsa-miR-6779-5p, hsa-miR-199a-5p, hsa-miR-526b-3p, hsa-miR-670-3p, hsa-miR-5699-3p, hsa-miR-3942-5p, hsa-miR-221-3p, hsa-miR-6783-5p, hsa-miR-8485, hsa-miR-4766-3p, hsa-miR-378a-3p,
hsa-miR-650, hsa-miR-34a-5p, hsa-miR-7106-5p, hsa-let-7b-5p, hsa-miR-3614-5p, hsa-miR-4446-5p, hsa-miR-6780a-5p, hsa-miR-7977, hsa-miR-551b-5p, hsa-miR-4498, hsa-miR-1234-3p, hsa-miR-6780a-3p, hsa-miR-4277, hsa-miR-6511a-3p, hsa-miR-4271, hsa-miR-19a-3p, hsa-miR-548d-3p, hsa-miR-548ae-3p, hsa-miR-16-1-3p, hsa-miR-5584-3p, hsa-miR-7155-5p, hsa-miR-548t-5p, hsa-miR-4725-3p, hsa-miR-6872-5p, hsa-miR-200b-3p,
hsa-miR-762, hsa-miR-5006-3p, hsa-miR-7107-5p, hsa-miR-6778-3p, hsa-miR-4487, hsa-miR-6778-5p, hsa-miR-204-5p, hsa-miR-1224-5p, hsa-miR-510-5p, hsa-miR-518c-5p, hsa-miR-6827-3p, hsa-miR-5196-5p, hsa-miR-3612, hsa-miR-4257, hsa-miR-190a-3p, hsa-miR-3680-5p, hsa-miR-1233-5p, hsa-miR-4283, hsa-miR-4798-3p, hsa-miR-518a-5p, hsa-miR-106a-5p, hsa-miR-3977, hsa-miR-193b-5p, hsa-miR-4695-5p, hsa-miR-191-5p,
hsa-miR-4740-3p, hsa-miR-764, hsa-miR-429, hsa-miR-1307-3p, hsa-miR-4284, hsa-miR-7111-3p, hsa-miR-6515-5p, hsa-miR-6771-3p, hsa-miR-7855-5p, hsa-miR-3689c, hsa-miR-4746-3p, hsa-miR-3170, hsa-miR-3662, hsa-miR-4726-3p, hsa-miR-205-5p, hsa-miR-4685-3p, hsa-miR-129-5p, hsa-miR-6511b-3p, hsa-miR-3191-5p, hsa-miR-7854-3p, hsa-miR-5001-5p, hsa-miR-552-3p, hsa-miR-142-3p, hsa-miR-5694, hsa-miR-3908,
hsa-miR-4510, hsa-miR-619-5p, hsa-miR-526b-5p, hsa-miR-26a-5p, hsa-miR-26b-5p, hsa-miR-7113-3p, hsa-miR-6715b-3p, hsa-miR-7162-3p, hsa-miR-103a-2-5p, hsa-miR-5692b, hsa-miR-3666, hsa-miR-1273h-5p, hsa-miR-6814-5p

microRNA set: long-chain fatty acid-CoA ligase activity (GO:0004467)
